Transcription factor: ZZZ3 (zinc finger ZZ-type containing 3)
Species: Homo sapiens
Database: ChEA3 tissue library, muscle
Content: genes co-expressed with the factor in samples of this tissue

Co-expressed genes (300):
WAPL, ZNF644, ZNF451, AQR, CEP295, RLIM, CCNT1, KDM5A, AHCTF1, PIKFYVE, RBM27, ERCC6L2, ZNF484, PDS5A, SBNO1, ZNF654, INTS2, SMU1, UTP20, NPAT, CEP192, SP3, TRPM7, LIN7C, TASOR,
ZNF148, AL109923.1, RLF, SCLT1, RO60, ATP11B, ATR, INVS, PTAR1, VIRMA, ARID4B, ATM, ATF2, CEP97, TRIP12, RAPGEF6, PHF3, ZNF624, ZMYM4, TLK2, TOPORS, POLK, OTULIN, BDP1, DMXL1,
FANCM, SENP5, GDAP2, VPS54, RAB3GAP2, G3BP1, ZBTB41, SRBD1, ARFGEF1, CPLANE1, NUP155, ZNF510, FOXN2, RPS6KC1, VCPIP1, LIN54, ALMS1, WASHC4, PPP6R3, TOR1AIP2, NUFIP2, NBN, SKIC3, PHIP, COG3,
NBEAL1, RANBP2, XRN1, SUDS3, AFG2A, ZBTB24, BCLAF1, ZNF805, SENP6, ZBTB11, NAA15, PRPF40A, ANKRD17, KLHL11, BIRC6, CHD9, RELCH, TPR, LTN1, SMARCAD1, ST7L, WDR36, MGA, TGS1, CTDSPL2,
CRLF3, ITCH, KBTBD6, TRIM33, POT1, CEP128, BBX, GAPVD1, SETX, USP37, ZNF292, AKAP10, PDZD8, ZNF81, SMAD5, HEATR5B, MAN1A2, PAPOLG, POMK, NBAS, UBA6, FUBP1, DENND4C, CENPC, ZBTB35,
CDK13, USP34, PIK3R4, MAP3K2, TAF2, MLH3, RBBP5, MSH3, LRRC58, TBL1XR1, LCORL, TRMT5, PIK3C3, STAG1, ARHGAP12, ANKRD13C, ZBED6, PRKDC, NCBP1, INTS6, BNIP2, PKN2, MKLN1, RTTN, DHX8,
MPHOSPH9, ZFP30, ANGEL2, TMEM33, ATAD2B, APLF, DIS3, LEMD3, ZNF417, ICE1, ZGRF1, TBC1D31, SPICE1, ERBIN, SMC6, ZMYM1, APPBP2, DCP2, EIF2AK2, NEK4, ARHGAP5, THADA, CRNKL1, UBR5, CCDC18,
VMA21, BRWD1, SPG11, ZNF800, NUP54, SLK, ZNF614, FNIP1, SMARCA5, CEP44, ACAP2, PWWP2A, MTREX, ZNF221, USP9X, ZNF112, TENT2, CHD6, SUV39H2, DYNC2H1, TASOR2, DDX6, PRKD3, CSNK1G3, MFN1,
MATR3, ZSCAN20, NPHP3, MTX3, PHF14, ZDHHC17, RBAK, FNDC3A, ANKRD36, INTS8, RNF169, ZNF638, THOC2, SLC30A6, CEP162, WDR75, EDRF1, BARD1, CPSF2, UBXN7, ZC3H11A, PBRM1, MIS18BP1, PRMT9, XPO1,
ZNF121, HCFC2, WDFY3, ZNF227, ARFGEF2, NRSN1, SMCHD1, ZKSCAN5, LMBR1, CMTR2, MIB1, HEATR1, U2SURP, DNAJC13, TRAPPC8, RBM39, TEX10, RB1CC1, SNX14, ARHGEF12, DDX52, MYO9A, CHM, SPAG9, MED13,
PIBF1, SF3B1, GPBP1, BLTP3B, UHMK1, MON2, ZNF207, PCNX4, RNGTT, LRP6, BRAF, WDR3, PANK2, SPAST, BOD1L1, MAGI3, UBR1, ANKRD36C, PIK3CA, BRCA2, CEP57L1, MCM9, LRBA, SEPSECS, ZNF678,
CAMSAP2, SLC35F5, CAND1, ATP5PBP1, APC, RBM15, ZNF24, R3HCC1L, PDS5B, ZNF559, ZNF45, CHD8, GABPA, SDE2, ZSCAN12, VPS13C, TUT7, CHML, RC3H2, PGGT1B, ZNF460, KDM4C, ZNF84, TBK1, EPC2
